negative regulation of barbed-end actin filament capping
Bos taurus, Gene Ontology annotations

Any process that stops, prevents or reduces the frequency, rate or extent of barbed-end actin filament capping.

Identifier: GO:2000813
Synonyms: negative regulation of barbed-end actin capping activity; negative regulation of barbed-end F-actin capping activity; negative regulation of plus-end actin filament capping activity; negative regulation of plus-end F-actin capping activity
Parent terms: is a positive regulation of actin filament depolymerization; is a positive regulation of actin filament polymerization; is a negative regulation of cellular component organization; is a regulation of barbed-end actin filament capping
Regulates: negatively regulates barbed-end actin filament capping
Aspect: biological process
Evidence codes: IEA electronic annotation

Genes annotated directly (1):
- CRACD (capping protein inhibiting regulator of actin dynamics): involved in, IEA
